Compound: PD084821
Species: Homo sapiens
Database: Probes & Drugs

Targets (4):
- ABL1 (ABL proto-oncogene 1, non-receptor tyrosine kinase): biochemical pActivity 6.22
- AURKA (aurora kinase A): biochemical pActivity 8.8
- AURKB (aurora kinase B): biochemical pActivity 7.7
- BCR (BCR activator of RhoGEF and GTPase): biochemical pActivity 6.22
